OR13A1 (Homo sapiens): relations recorded in curated interaction databases

OR13A1 interacts with CLTCL1 (BioGRID) [PMID 33961781].